# chemical compound accumulation: decreased (dodecanoic acid)

Organism: Saccharomyces cerevisiae S288C
Source: Saccharomyces Genome Database phenotype annotations

Genes whose perturbation gives this phenotype (1):
- ADE12 (adenylosuccinate synthase): null, classical genetics, general reduction in the levels of fatty acids, such as lauric acid (4.9-fold) in the null mutant PMID:40331943

Parent terms: is a chemical compound accumulation: decreased
